# external side of plasma membrane

Organism: Candida albicans SC5314
Source: Gene Ontology annotations
Aspect: cellular component
Evidence codes: IDA direct assay

The leaflet of the plasma membrane that faces the extracellular side of the cell, including any protein embedded in, attached to, or peripherally associated with it.

Genes annotated directly (1):
- PGK1 (phosphoglycerate kinase): located in, IDA PMID:9043109

Identifier: GO:0009897
Synonyms: external leaflet of plasma membrane; outer surface of cytoplasmic membrane
Parent terms: is a side of membrane; part of plasma membrane; part of cell surface
